amine N-methyltransferase activity (GO:0030748)
Homo sapiens, miEAA, GO Annotations indirect mature

microRNAs (62):
hsa-miR-1226-3p, hsa-miR-1273h-5p, hsa-miR-1293, hsa-miR-149-3p, hsa-miR-24-3p, hsa-miR-3064-5p, hsa-miR-30b-3p, hsa-miR-30c-1-3p, hsa-miR-30c-2-3p, hsa-miR-3122, hsa-miR-3165, hsa-miR-331-3p, hsa-miR-363-5p, hsa-miR-3652, hsa-miR-3689a-3p, hsa-miR-3689b-3p, hsa-miR-3689c, hsa-miR-383-3p, hsa-miR-3913-5p, hsa-miR-4284, hsa-miR-4430, hsa-miR-4433a-3p, hsa-miR-4466, hsa-miR-4483, hsa-miR-4486,
hsa-miR-4505, hsa-miR-450a-1-3p, hsa-miR-4728-5p, hsa-miR-4733-3p, hsa-miR-4746-3p, hsa-miR-4761-5p, hsa-miR-4768-3p, hsa-miR-550b-3p, hsa-miR-5589-5p, hsa-miR-5787, hsa-miR-6504-5p, hsa-miR-6513-5p, hsa-miR-6741-5p, hsa-miR-6745, hsa-miR-6748-5p, hsa-miR-675-5p, hsa-miR-6756-5p, hsa-miR-6766-5p, hsa-miR-6769a-5p, hsa-miR-6769b-5p, hsa-miR-6776-5p, hsa-miR-6779-5p, hsa-miR-6780a-5p, hsa-miR-6785-5p, hsa-miR-6788-5p,
hsa-miR-6799-5p, hsa-miR-6817-3p, hsa-miR-6822-3p, hsa-miR-6842-3p, hsa-miR-6873-3p, hsa-miR-6883-5p, hsa-miR-7106-5p, hsa-miR-7110-3p, hsa-miR-760, hsa-miR-7977, hsa-miR-8057, hsa-miR-887-5p
